Ammon's horn
Mus musculus, Enrichr library Allen Brain Atlas

Set type: genes expressed above or below the brain average in a brain structure
Resource: http://www.brain-map.org/

Up-regulated or higher (301):
Dcc, Abi1, Acap2, Acsl4, Actr3, Adcy9, Aff4, Ak4, Akap13, Alox12b, Anxa11, Arf3, Arhgap12, Arhgap39, Arhgef25, Arhgef26, Arid1b, Arl15, Arpc5, Asphd2, Atp13a3, Atp6v0a1, Atxn7l1, Bms1, Bok,
Borcs5, Brd9, Btbd9, C18ORF8, C19ORF52, Ca12, Cacng8, Cadm2, Calhm5, Camk1d, Camta2, Cbl, Cblb, Ccbe1, Ccnd2, Cdc26, Cdc42se2, Cdh11, Cdh9, Cebpa, Chrd, Chst11, Chst2, Clock, Clstn2,
Clvs2, Cnih2, Cnih3, Cnksr2, Cog4, Coq8a, Cotl1, Cpox, Cpt1c, Crim1, Crispld1, Crlf1, Crmp1, Cstf2t, Cttn, Cyp7b1, Dars1, Dennd2b, Dhx33, Dlat, Dnaja4, Dnajb11, Dnajc16, Dnase1l2, Doc2b,
Dock4, Dscaml1, Dyrk2, Echdc2, Efhb, Efna3, Eml3, Ensa, Entrep2, Epha4, Epha7, Ern2, Exoc6b, Fam162a, Fat4, Fer, Fgf13, Fgfr1op2, Fibcd1, Flad1, Foxg1, Foxk1, Foxn2, Fyb2, Fyn,
Gabra2, Gabra5, Gabrb3, Galnt17, Gdf5, Gnaq, Gng10, Gnptab, Gpa33, Gpc4, Gpkow, Gpr161, Gpt2, Grik4, Grin2a, Gse1, Gtf3c2, Habp2, Hdac1, Hes1, Htr3a, Htr4, Hunk, Ifngr2, Il1r1,
Ipo11, Iqgap2, Islr2, Itga4, Katna1, Kbtbd2, Elk1, Kcnj13, Kcnj6, Kctd12, Kctd4, Kctd6, KIAA0247, KIAA2022, Kif1c, Kit, Klk8, Kpna3, Ksr1, Lats2, Lct, Lman2l, Lmo1, Lpl, Lrfn2,
Lrrn2, Man1a, Mapk7, Mas1, Matn2, Mfap3, Mgat4a, Mindy3, Mmd2, Mmgt1, Morc3, Mrpl11, Mrpl53, Mrtfa, Mtmr1, Myo5b, Nars2, Ncor1, Nectin3, Neurod6, Nfkbiz, Ngf, Nhsl1, Nmt1, Npy2r,
Nr3c2, Nr4a3, Nrp1, Nsd3, Nsmce3, Nt5dc3, Numbl, Ociad2, Ogfrl1, Olfml2b, Orai2, Osbpl6, Parp1, Pcdh20, Pcgf6, Pde11a, Pdlim5, Pfn1, Pibf1, Pip5k1a, Pip5k1b, Pkp2, Plekha2, Plxna1, Pole4,
Ppfia2, Prkag2, Prkca, Ptov1, Ptp4a2, Ptpra, Ptprg, Pygo1, Qtrt1, Rab3ip, Rab8b, Ramp1, Rapgef2, Raver2, Rbm22, Rchy1, Recql4, Rerg, Rgs14, Rnf128, Rnf182, Rnft2, Rps6kl1, Rpusd3, Runx2,
Sema3e, Sephs1, Septin9, SERPINA3, Sh3bp5, Sh3gl1, Sh3rf1, Shisa6, Sipa1l3, Siral2, Slc14a2, Slc26a4, Slc35f5, Slc36a2, Slc39a6, Slc44a5, Slc4a7, Slc50a1, Slc9a2, Slc9a4, Smoc2, Sostdc1, Spink8, Sstr4, St6galnac2,
Stim2, Taf1a, Tbc1d1, Tcf4, Tdo2, Tgfb2, Thbs3, Thbs4, Thpo, Thsd4, Thyn1, Tle1, Tmem131l, Tmem150c, Tmem167b, Tmem8b, Tmem9b, Tnfaip8l3, Tnfrsf25, Tnrc6c, Tns3, Tomm34, Tor1a, Traip, Trpc4,
Trps1, Ube2g2, Ubxn4, Ust, Vamp2, Vps26c, Washc3, Wfdc2, Yeats2, Yipf3, Zap70, Zbtb16, Zbtb20, Zdhhc23, Zdhhc7, Zeb2, Zer1, Zfc3h1, Zfp182, Zfp277, Zfp706, Zhx1, Zhx3, ZNF189, Zranb3,
Zxdc

Down-regulated or lower (300):
Fign, Ctnna3, Mapk6, Bend6, Slc18a3, Pmp22, Tpra1, Aanat, Ankrd24, Baiap3, Lfng, Gabrg1, Slc12a3, CYP2J2, Kcnh2, Lhx5, Col16a1, Glra2, Arhgef15, Myc, Pnma5, Entpd2, Sema4g, P2ry14, Cpxm1,
Nap1l5, Csdc2, Gabra3, Tnrc6a, Snx22, Bpifa1, Cdk2ap1, Isyna1, Hcn2, Acly, Coro6, Klk6, Mrap2, Acsbg1, Cdh7, Pcsk6, G6pdx, Noc3l, Slc6a11, Gk2, Tmem41b, Crlf2, Slc10a4, Ddc, Arl10,
Glra3, Isoc1, Scg2, Krt26, Nt5dc1, Slc25a15, Asb15, Lrig1, Adora3, Arhgap36, Nlrc4, Gria4, Mest, Peg10, Tfpi, Rinl, Hlx, Kctd8, Ddt, Golt1a, Rasa4, Zdhhc22, Cdk18, Tmem209, Rnd2,
Lpin1, Glra1, Atp13a4, Vwa5b2, Brs3, Ache, Rims3, Grid2, Slc17a6, Gpr139, Mmel1, Tpo, S100b, Pld1, Ecel1, Macroh2a2, Elmo1, Calb2, Nherf2, Ebf3, TAS2R41, Camk2d, Unc45b, Mrpl19, Lrrc27,
Mab21l1, Polk, Cd180, Ankrd34c, Gstcd, Cacna2d2, Hspa13, Lhfpl3, P2rx6, Shh, Adcyap1, Hpcal1, Isl1, Mvk, Tmem145, Anxa5, Klhl25, Plcxd2, Fam20c, Pcdh11x, Arhgef10l, Adgrg2, Cyp39a1, Clcn5, Vasp,
Dnajb4, Phactr4, Coro2a, Esyt1, Caskin2, Septin10, Phox2a, Tmtc4, Hoxc6, Lgr5, Lrrc49, Pacc1, Myo10, Th, Sorcs1, Tbc1d4, Hes3, Amy2b, Mrgprd, Whrn, Gpx3, Epha8, Atoh1, Myot, Aldh1a2,
Tapbp, Gpr153, Itga2, Pilra, Alms1, Brca1, Rxfp4, Dct, Ret, Osbpl9, Vill, Adamts16, Nrg2, Grb10, Abca2, Gbx2, Ece2, Spag5, Fbxo3, Syt4, Dnlz, Fsd1, Plcb4, Dhrs13, Podxl2,
Hhatl, Tcf21, Kif5a, Minar1, Kcnt1, Plcd4, Eif2ak1, Rgs17, Blvra, Traf5, Sparc, Zfhx3, Nxph4, Sv2c, Kazn, SERPINB1, Dennd2c, Ubd, LGALS9B, Kat2b, Vat1, Spint4, Cer1, S1pr2, Prrx2,
Rc3h1, Gdf15, Cited1, Rassf2, Akap12, Fzd6, Evl, Bcl2, mt-Nd3, Scpep1, Catsper2, Itih3, Kcnh8, Krt17, Meox2, Nynrin, Arhgef40, Cux2, Ptchd1, Resp18, Itga10, Als2cl, Adamts2, Chrm2, Pip5kl1,
Ltbp3, Rcan2, Myh14, Slc38a1, Plk3, Pappa2, Gmnn, Edil3, Otp, Cit, Tmem163, Zcchc12, Irx2, Cacng4, Hsf4, Rit2, Syt2, Lsp1, Gpr6, Mapk12, Abhd4, Trim66, Hmgb4, Prr5l, Entpd3,
Prune2, Rec8, Vegfb, Btc, Vat1l, Apc2, Adss1, Nova1, Ttc39a, Ttf2, Rnd1, Fgf14, Npffr2, Oat, Uts2, Abcc12, Slc8a3, Pik3c2b, Sesn3, Hoxb13, Ehd2, Zfp521, Gabrq, Sdsl, Gpx5,
Ngb, Mid2, Fads6, Pbx3, Paip2b, Hjurp, Bhmt2, Tacr3, Gal, Spp1, Samd4, Gtf2ird1, Pdgfrl, Fabp12, Cntn5, Slc18a2, Rasgrp3, FAM127A, Kctd9, Prokr2, Cdh23, Cd48, Ankfn1, Ankrd34b, Slc39a14
